Gene list: fhf complex
Organism: Homo sapiens
Source: Harmonizome dataset COMPARTMENTS Text-mining Protein Localization Evidence Scores
Set type: cellular component
Association: protein-cellular component associations from automated text-mining of biomedical literature
Measurement: association by text-mining
A protein complex that is composed of AKTIP/FTS, FAM160A2/p107FHIP, and one or more members of the Hook family of proteins, HOOK1, HOOK2, and HOOK3. The complex is thought to promote vesicle trafficking and/or fusion, and associates with the homotypic vesicular sorting complex (the HOPS complex). (Gene Ontology, GO_0070695)

Genes (47):
- MAPK8IP2 (mitogen-activated protein kinase 8 interacting protein 2)
- FGF11 (fibroblast growth factor 11)
- FGF14 (fibroblast growth factor 14)
- FGF13 (fibroblast growth factor 13)
- SHF (Src homology 2 domain containing F)
- FGF17 (fibroblast growth factor 17)
- FGF12 (fibroblast growth factor 12)
- FGF1 (fibroblast growth factor 1)
- CCBE1 (collagen and calcium binding EGF domains 1)
- ZNF146 (zinc finger protein 146)
- AKTIP (AKT interacting protein)
- FHIP1B (FHF complex subunit HOOK interacting protein 1B)
- RELT (RELT TNF receptor)
- HOOK2 (hook microtubule tethering protein 2)
- JPH2 (junctophilin 2)
- CADM4 (cell adhesion molecule 4)
- HOOK3 (hook microtubule tethering protein 3)
- F2 (coagulation factor II, thrombin)
- MAPK13 (mitogen-activated protein kinase 13)
- CFH (complement factor H)
- THEM4 (thioesterase superfamily member 4)
- NIN (ninein)
- HOOK1 (hook microtubule tethering protein 1)
- EHF (ETS homologous factor)
- CACNA1C (calcium voltage-gated channel subunit alpha1 C)
- MAP3K11 (mitogen-activated protein kinase kinase kinase 11)
- F7 (coagulation factor VII)
- HCN4 (hyperpolarization activated cyclic nucleotide gated potassium channel 4)
- LIF (LIF interleukin 6 family cytokine)
- TBX5 (T-box transcription factor 5)
- F5 (coagulation factor V)
- ABO (ABO, alpha 1-3-N-acetylgalactosaminyltransferase and alpha 1-3-galactosyltransferase)
- UTS2 (urotensin 2)
- OPTN (optineurin)
- SCN5A (sodium voltage-gated channel alpha subunit 5)
- KLRC1 (killer cell lectin like receptor C1)
- HAND2 (heart and neural crest derivatives expressed 2)
- MC4R (melanocortin 4 receptor)
- AFP (alpha fetoprotein)
- ISL1 (ISL LIM homeobox 1)
- KLRK1 (killer cell lectin like receptor K1)
- PLIN2 (perilipin 2)
- CAV2 (caveolin 2)
- IRS2 (insulin receptor substrate 2)
- LAMP1 (lysosome associated membrane protein 1)
- RAG1 (recombination activating 1)
- F8 (coagulation factor VIII)
